# peptide amidation

Organism: Xenopus laevis
Source: Gene Ontology annotations
Aspect: biological process
Evidence codes: IEA electronic annotation

The posttranslational conversion of C-terminal glycine-extended peptides to C-terminal alpha-amidated peptides. Occurs to over half of all peptide hormones to give bioactive peptides. This is a two step process catalyzed by a peptidyl-glycine alpha-hydroxylating monooxygenase and a peptidyl-alpha-hydroxyglycine alpha-amidating lyase. In some organisms, this process is catalyzed by two separate enzymes, whereas in higher organisms, one polypeptide catalyzes both reactions.

Genes annotated directly (2):
- pam.L (peptidylglycine alpha-amidating monooxygenase L homeolog): acts upstream of or within, IEA
- pam.S (peptidylglycine alpha-amidating monooxygenase S homeolog): acts upstream of or within, IEA

Identifier: GO:0001519
Parent terms: is a peptide modification
